neural precursor cell proliferation
Danio rerio, FishEnrichr library Phenotype GeneRIF

Set type: genes linked to the term through PubMed papers that mention both

Genes (10):
gle1, shha, smad3a, gna12a, ihhb, adgrg1, gna13a, smad3b, dla, mir125b-1
